Organism: Mus musculus
Source: Mouse Genome Informatics, Mammalian Phenotype annotations of single-gene genotypes

Genes whose perturbation gives this phenotype (26):
- Tmco1 (transmembrane and coiled-coil domains 1): Tmco1<tm1Tsta>/Tmco1<tm1Tsta> PMID:29467381
- Prop1 (paired like homeodomain factor 1): Prop1<df>/Prop1<df> PMID:31987917
- Rec114 (REC114 meiotic recombination protein): Rec114<tm1(KOMP)Wtsi>/Rec114<tm1(KOMP)Wtsi> PMID:30569039; Rec114<tm1.2(KOMP)Wtsi>/Rec114<tm1.2(KOMP)Wtsi> PMID:30569039
- Atr (ataxia telangiectasia and Rad3 related): Atr<tm1Ofc>/Atr<tm1Ofc> PMID:31489491
- Rnf111 (ring finger protein 111): Rnf111<em2Fzh>/Rnf111<+> PMID:38874713
- Kit (Kit proto-oncogene receptor tyrosine kinase): Kit<tm1.1Bsm>/Kit<tm1.1Bsm> PMID:10716931
- Npc1 (NPC intracellular cholesterol transporter 1): Npc1<m1N>/Npc1<m1N> PMID:15105438
- Bmi1 (Bmi1 proto-oncogene, polycomb ring finger): Bmi1<tm1Brn>/Bmi1<tm1Brn> PMID:30906217
- Vrk1 (vaccinia related kinase 1): Vrk1<Gt(RRR178)Byg>/Vrk1<Gt(RRR178)Byg> PMID:22741057
- Inhba (inhibin beta-A): Inhba<tm1Zuk>/Inhba<tm2Zuk> PMID:10932194
- Gmnc (geminin coiled-coil domain containing): Gmnc<tm1.1Strc>/Gmnc<tm1.1Strc> PMID:26933123
- Hsf2bp (heat shock transcription factor 2 binding protein): Hsf2bp<em1Amp>/Hsf2bp<em1Amp> PMID:32845237
- Hmmr (hyaluronan mediated motility receptor (RHAMM)): Hmmr<tm1Plou>/Hmmr<tm1Plou> PMID:25750434
- Tnfaip3 (tumor necrosis factor, alpha-induced protein 3): Tnfaip3<m1Apb>/Tnfaip3<m1Apb> PMID:35464428
- Cpeb3 (cytoplasmic polyadenylation element binding protein 3): Cpeb3<em1Gaoxu>/Cpeb3<em1Gaoxu> PMID:34930897
- Nlrp2 (NLR family, pyrin domain containing 2): Nlrp2<tm1a(KOMP)Wtsi>/Nlrp2<tm1a(KOMP)Wtsi> PMID:28317850
- Sycp2l (synaptonemal complex protein 2-like): Sycp2l<tm1Jw>/Sycp2l<tm1Jw> PMID:26362258
- Crybb2 (crystallin, beta B2): Crybb2<tm1Itl>/Crybb2<tm1Itl> PMID:25245288
- Taf4b (TATA-box binding protein associated factor 4b): Taf4b<tm1Rtj>/Taf4b<tm1Rtj> PMID:17207475
- Ntrk2 (neurotrophic tyrosine kinase, receptor, type 2): Ntrk2<tm1Rohr>/Ntrk2<tm1Rohr> PMID:15013804
- Ahr (aryl-hydrocarbon receptor): Ahr<tm1Bra>/Ahr<tm1Bra> PMID:10910997
- Tm9sf5 (transmembrane 9 superfamily member 5): Tm9sf5<em1Dzha>/Tm9sf5<em1Dzha> PMID:34635817
- Nsmf (NMDA receptor synaptonuclear signaling and neuronal migration factor): Nsmf<tm1.2Mrkr>/Nsmf<tm1.2Mrkr> PMID:26977770
- Tbpl2 (TATA box binding protein like 2): Tbpl2<tm1.1Lzt>/Tbpl2<tm1.1Lzt> PMID:19759265
- Smad3 (SMAD family member 3): Smad3<tm1Cxd>/Smad3<tm1Cxd> PMID:11906909
- Lep (leptin): Lep<ob>/Lep<ob> PMID:12000791

Further genes annotated to more specific terms (2):
Foxl2, Nobox

Phenotype: decreased secondary ovarian follicle number
fewer than normal numbers of the maturing ovarian follicle that has two or more layers of granulosa cells but lacks antra
Identifier: MP:0031381
Synonyms: decreased folliculus ovaricus secondarius number; decreased pre-antral follicle number; decreased preantral follicle number; reduced folliculus ovaricus secondarius number; reduced pre-antral follicle number; reduced preantral follicle number
Parent terms: is a abnormal secondary ovarian follicle number
Child terms with annotated genes: absent secondary ovarian follicles (2)
